# Oculodigitoesophagoduodenal syndrome

Organism: Homo sapiens
Source: Enrichr library Rare Diseases AutoRIF ARCHS4 Predictions
Set type: genes associated with a disease
Resource: https://amp.pharm.mssm.edu/geneshot/

Genes (200):
ACLY, ADAM22, ADGRL2, AFDN, AFF4, AGAP1, AHCTF1, AKAP11, ANTXR1, APP, ARFGEF2, ARHGAP21, ARHGAP35, ARHGEF12, ARL5A, ARL5B, ARPP19, ASCC3, ATP8A1, ATRN, BIRC6, BPNT2, CAMSAP2, CANX, CAPRIN1,
CBX2, CCT3, CDC42BPB, CEP350, CEP44, CHAT, CHD4, CHRNA3, CKAP5, CLCN3, CLTC, CLVS2, CNOT1, CNTN1, COBL, CPE, CRYBG3, CTNNB1, CTNND1, DDB1, DDX1, DDX42, DHX9, DIP2B, DLG1,
DOCK1, DQX1, DST, DYNC1H1, DYNC1LI2, ECPAS, EIF3A, EIF4B, ELP1, EML5, EPB41L2, FAM168B, FEM1B, FMNL2, FUBP3, G3BP2, GCN1, GFRA2, GLUD1, GNB3, GTF2I, GTF2IP4, GTF3C1, HAND2, HDLBP,
HEATR1, HECTD1, HNRNPU, HS2ST1, HUWE1, IGF2BP1, IMPG2, IPO7, KDM1A, KDM3B, KIF13A, KIF1A, KIF1B, KIF21A, KIF5B, KPNB1, LAMB1, LARP1, LMAN1, LMNB1, LMTK2, LRATD1, LRP6, LRPPRC, MACF1,
MAP4K4, MCC, MDN1, MED13, MIB1, MPRIP, MTOR, MYCN, MYO1B, NBAS, NCKAP1, NFE2L1, NOMO1, NOP9, NR1D2, NUP153, NUP205, OPA1, PAFAH1B1, PANK3, PHOX2A, PHOX2B, PIK3C2A, PIP5K1A, PKP4,
PPP3R1, PREPL, PRKDC, PRPF8, PRSS12, PTAR1, PTPN11, QKI, RAD23B, RALGAPB, RANBP2, RAPGEF5, RBP3, RC3H2, RCOR2, ROCK2, RPRD1A, SACS, SASH1, SCRN1, SELENOI, SERBP1, SFPQ, SKIC3, SLC38A2,
SLC39A14, SLK, SMAD5, SMC6, SORT1, SPAG9, SPTAN1, SPTBN1, SPTBN2, STRN, TAOK1, TASOR2, TCF20, TEAD1, THSD7B, TJP1, TLX2, TM9SF3, TMEM181, TMOD2, TMPO, TMPRSS15, TNPO1, TOMM20, TRIP12,
UBA2, UBE3C, UBFD1, UBQLN1, UBR3, UBR5, UGGT1, UNC5C, USP22, USP24, WASL, WDFY3, WNK1, XPO1, XPOT, YBX1, YES1, YWHAG, ZBTB18, ZC3H11A, ZCCHC14, ZFP91, ZFYVE9, ZNF664, ZNF704
